Organism: Mus musculus
Source: miEAA, miRWalk GO mature

microRNAs (4):
mmu-miR-17-5p, mmu-miR-297a-5p, mmu-miR-122-5p, mmu-miR-30e-5p

microRNA set: GO0042446 hormone biosynthetic process
